Organism: Homo sapiens
Source: DisGeNET, curated associations
Class: Disease or Syndrome

Associated genes (5):
- TLR2 (toll like receptor 2): score 0.33; CTD; 1 papers
- CXCL8 (C-X-C motif chemokine ligand 8): score 0.31; CTD; 1 papers
- CD36 (CD36 molecule (CD36 blood group)): score 0.30; CTD; 1 papers
- CSF3 (colony stimulating factor 3): score 0.30; CTD; 1 papers
- ACE (angiotensin I converting enzyme): score 0.30; CTD; 1 papers

Disease: Staphylococcal Infections
UMLS: C0038160
